negative regulation of aldosterone biosynthetic process
Rattus norvegicus, Gene Ontology annotations

Any process that stops, prevents, or reduces the frequency, rate or extent of the chemical reactions and pathways resulting in the formation of aldosterone.

Identifier: GO:0032348
Synonyms: down regulation of aldosterone biosynthetic process; down-regulation of aldosterone biosynthetic process; downregulation of aldosterone biosynthetic process
Parent terms: is a regulation of aldosterone biosynthetic process; is a negative regulation of steroid hormone biosynthetic process; is a negative regulation of alcohol biosynthetic process
Regulates: negatively regulates aldosterone biosynthetic process
Aspect: biological process
Evidence codes: IMP mutant phenotype; ISO sequence orthology

Genes annotated directly (4):
- Bmp2 (bone morphogenetic protein 2): involved in, ISO
- Bmp5 (bone morphogenetic protein 5): involved in, ISO
- Dkk3 (dickkopf WNT signaling pathway inhibitor 3): involved in, ISO
- Rest (RE1-silencing transcription factor): involved in, IMP PMID:19342457; ISO
